nuclear type mitochondrial complex I deficiency 7
Rattus norvegicus, Rat Genome Database disease ontology annotations

A nuclear type mitochondrial complex I deficiency that has material basis in homozygous or compound heterozygous mutation in the NDUFV2 gene on chromosome 18p11.22.

Identifier: DOID:0112092
Synonyms: MC1DN7; NDUFV2-RELATED CONDITION
Parent terms: is a autosomal recessive disease; is a nuclear type mitochondrial complex I deficiency
Evidence codes: ISO sequence orthology

Genes annotated directly (1):
- Ndufv2 (NADH:ubiquinone oxidoreductase core subunit V2): ISO from OMIM; ISO from ClinVar PMID:12754703
